Organism: Homo sapiens
Source: TFLink, small-scale evidence

Targets (9):
- ATF1 (activating transcription factor 1): inferred by curator [TRRUST]; PMID 29087512, 9569031
- CCK (cholecystokinin): inferred by curator [TRRUST]; PMID 17438102, 29087512
- EGR2 (early growth response 2): inferred by curator [TRRUST]; PMID 22327514, 29087512
- MITF (melanocyte inducing transcription factor): inferred by curator [TRRUST]; PMID 12966428, 29087512
- NR0B1 (nuclear receptor subfamily 0 group B member 1): inferred by curator [TRRUST]; PMID 29087512, 18591936
- PHLDA1 (pleckstrin homology like domain family A member 1): inferred by curator [TRRUST]; PMID 22323082, 29087512
- POU4F1 (POU class 4 homeobox 1): inferred by curator [TRRUST]; PMID 29087512, 15021903
- TERT (telomerase reverse transcriptase): inferred by curator [TRRUST]; PMID 14678994, 29087512
- TGFBR2 (transforming growth factor beta receptor 2): inferred by curator [TRRUST]; PMID 10508522, 29087512

Transcription factor: EWSR1 (EWS RNA binding protein 1)
